Organism: Sus scrofa
Source: Gene Ontology annotations
Aspect: biological process
Evidence codes: IBA biological aspect of ancestor; IEA electronic annotation

Genes annotated directly (7):
- HCN1 (hyperpolarization activated cyclic nucleotide gated potassium channel 1): involved in, IBA; IEA
- HCN2 (hyperpolarization activated cyclic nucleotide gated potassium and sodium channel 2): involved in, IBA
- HCN3 (hyperpolarization activated cyclic nucleotide gated potassium channel 3): involved in, IBA; IEA
- HCN4 (hyperpolarization activated cyclic nucleotide gated potassium channel 4): involved in, IBA; IEA
- NEDD4L (NEDD4 like E3 ubiquitin protein ligase): involved in, IEA
- RANGRF (RAN guanine nucleotide release factor): involved in, IEA
- TRPC4 (transient receptor potential cation channel subfamily C member 4): involved in, IEA

Further genes annotated to more specific terms (15):
ABCD1, ALB, BOK, CAV3, GJA5, IFI6, LRRK2, MLLT11, PTPN3, SCN10A, SCN2B, SCN3B, SCN5A, SMAD7, SRC

GO term: regulation of membrane depolarization
Any process that modulates the rate, frequency or extent of membrane depolarization. Membrane depolarization is the process in which membrane potential changes in the depolarizing direction from the resting potential, usually from negative to positive.
Identifier: GO:0003254
Parent terms: is a regulation of membrane potential; is a regulation of cellular process
Regulates: regulates membrane depolarization
Child terms with annotated genes: regulation of mitochondrial depolarization (7); regulation of atrial cardiac muscle cell membrane depolarization (5); regulation of ventricular cardiac muscle cell membrane depolarization (3); regulation of membrane depolarization during action potential (3); negative regulation of membrane depolarization (5); positive regulation of membrane depolarization (2)
